Organism: Homo sapiens
Source: Harmonizome dataset DISEASES Text-mining Gene-Disease Association Evidence Scores 2025
Set type: disease
Association: gene-disease associations from automated text-mining of biomedical literature
Measurement: association by text-mining

Genes (314):
PAX6, ELP4, WT1, PITX2, FOXC1, FOXE3, DCDC1, KRT12, KRT3, SLC38A8, CYP1B1, PITX3, IMMP1L, VSX2, DNAJC24, SIX3, PRRG4, OTX2, CPAMD8, B3GLCT, MPPED2, GJA8, PAX2, CRYBA4, MYOC,
LTBP2, CRYGD, FRMD7, CRYBB2, LUZP2, MAB21L2, CRYBB1, CRYAA, LTBP3, ITPR1, TRIM44, CRYBB3, GJA3, MAB21L1, FSHB, CRYBA1, SOX2, BFSP1, KERA, GPR143, EYA1, FOXD3, HCCS, BFSP2, VAX2,
CRYGS, BDNF, ATOH7, ARL14EP, MEIS2, PAX1, SOX9, MAF, ADAMTS17, CD200, BMP4, KRT15, SLC16A12, SHH, SLC4A11, ADAMTSL4, PAX3, STRA6, KRT13, SIX6, HSF4, CRYGC, TDRD7, LMX1B, DNMBP,
RPE65, PRSS56, ABCG2, SOX3, ABCB5, CRYBA2, FBN1, ABCA4, LGR4, LHX2, PAX4, RAX, AMER1, WDR36, COL4A1, IGF2, CRYAB, CRX, GDF6, SPINK7, ALX4, VSX1, TMEM114, SRY, GJA1,
RCN1, SH2B3, POU4F2, P3H2, OTX1, ADAMTS10, CTCF, OCA2, DIS3L2, ADH7, SIM1, HESX1, LMBR1, OTP, TFAP2A, CTNNB1, FOXL2, SIX1, NTRK2, CHD7, EGF, TRIM8, PHF21A, NR5A1, MITF,
ALDH1A3, NEUROG2, WNT7A, USH2A, INS, ALMS1, BMP7, SIX2, LUM, RHO, EXT2, TYR, MC4R, CRYGA, FOXC2, KRT14, WFS1, NF1, RPGR, SOX10, DMBX1, TBR1, SOX11, BEST1, FYCO1,
NEUROD1, FAM161A, CREB3, VAX1, RARB, LIM2, MIP, RDH10, PAX7, KRT19, GSX2, SLC1A2, CNGB3, EPHA2, PATE2, ABCB6, FGF2, TGFB1, ALDH3A1, ESX1, MEIS1, COL18A1, RAI1, TEDDM1, EMX1,
POU5F1, OR8J1, GALK1, EMX2, FGF7, CTR9, ASCL1, GUCA1C, CDKN1C, NDP, TP53, PTF1A, SMAD9, GPATCH3, KRT4, CHM, PATE4, COL8A2, NKX6-2, IRX3, SMOC1, OPTN, TRIM28, FREM1, PRDM5,
IRX6, ACTA2, TRAM1L1, FOXG1, COL4A5, TFAP2B, GCNT2, CEP290, TTLL5, SOX1, NR2E3, GUCY2D, TYRP1, TTLL10, CNGA3, ASB10, ZSCAN10, GAPDH, COL11A1, FGF8, TGFBI, MBD5, MUC5AC, SAMD7, WNT4,
KDM2B, TSPAN12, TGFB2, TBX1, EOMES, GNAT2, CPVL, ACP1, DMRT1, PAX9, MAFB, NGF, MYCN, PDE6B, SWT1, EN2, NEUROD4, PROX1, ZFPM2, NKX6-1, COMMD9, NR2F1, WNT9B, NOTCH1, PDE6H,
OPA3, CDKL5, USH1C, MPPED1, PRPH2, BTBD3, RPGRIP1, CA8, DCN, DNASE2B, ACTB, FOXN4, ALDH1A1, PXDN, GLI3, MYC, GRAMD2B, SLC24A5, NTF4, ISL1, SALL1, POU3F4, CFTR, FZD4, POMC,
LMO2, TMCO1, KRT33A, GPHA2, FGF10, SH2B1, AGK, ELOVL7, ZPR1, CDH2, CRABP2, TBX5, FN1, ANGPT1, FOXP2, CRYL1, DMRT2, EYA2, TAFA1, WNT7B, FGF9, CREB1, RBM24, DSG1, HPS6,
LOXL1, PCSK1, TRPM3, CRYGB, ST18, SMARCB1, ARHGAP6, PDE6C, GMDS, FGF16, DHH, AGBL5, PCMTD1, CEBPD

Gene list: Aniridia
OMIM mapping confirmed by DO. [SN]. (Human Disease Ontology, DOID_12271)
